Gilbert syndrome
Homo sapiens, GenCC gene-disease validity submissions

Identifier: MONDO:0007745

Genes (1):
- UGT1A1 (UDP glucuronosyltransferase family 1 member A1): strong (autosomal recessive, Labcorp Genetics (formerly Invitae)) PMID:23290513 PMID:28472652
